Relations of Homo sapiens BRWD1 in curated interaction databases, through Pathway Commons

BRWD1 interacts with ADRB2 (IntAct) [PMID 32814053]; APEX1 (BioGRID) [PMID 28986522]; APP (BioGRID) [PMID 21832049]; APPL1 (IntAct/BioGRID) [PMID 25814554]; BICD1 (BioGRID) [PMID 28718761]; BRWD3 (BioGRID) [PMID 31753913]; CALM1 (BioGRID) [PMID 15840729]; CALM2 (BioGRID) [PMID 15840729]; CALM3 (BioGRID) [PMID 15840729]; CASP6 (IntAct) [PMID 32814053]; CBX1 (IntAct/BioGRID) [PMID 26496610]; CBX6 (IntAct) [PMID 21282530]; CCK (IntAct) [PMID 32814053]; CENPA (BioGRID) [PMID 34079125]; CHAT (IntAct) [PMID 32814053]; CHRNA7 (IntAct) [PMID 32814053]; COPS5 (IntAct/BioGRID) [PMID 21145461, 35914814]; CTNNB1 (BIND) [PMID 15304487]; CUL3 (BioGRID) [PMID 25011449]; CUL4A (IntAct/BioGRID) [PMID 16964240, 21145461, 31973889]; CUL4B (BioGRID) [PMID 31973889]; CYCS (IntAct) [PMID 32814053]; DCUN1D1 (IntAct) [PMID 21145461]; DDB1 (BioGRID) [PMID 16964240, 26344197]; DENND4A (BIND) [PMID 14980218].
BRWD1 interacts with DYNLT1 (BioGRID) [PMID 28718761]; E2F4 (BIND) [PMID 15525513, 15782160]; ECHS1 (BioGRID) [PMID 28878358]; EIF3E (IntAct/BioGRID) [PMID 26496610]; ESR1 (BIND) [PMID 15304487, 15345050, 16009131]; FGFR3 (IntAct) [PMID 32814053]; FHIP1B (IntAct) [PMID 34882091]; FHIP2A (IntAct) [PMID 34882091]; FNDC3B (IntAct/BioGRID) [PMID 32296183]; FOXA1 (BIND) [PMID 16009131]; GRIN2C (IntAct) [PMID 32814053]; H3-3A (BioGRID) [PMID 36089195]; H3-3B (BioGRID) [PMID 36089195]; H3-4 (BIND) [PMID 15680324]; H4C1 (BIND) [PMID 15345777]; H4C11 (BIND) [PMID 15345777]; H4C12 (BIND) [PMID 15345777]; H4C13 (BIND) [PMID 15345777]; H4C14 (BIND) [PMID 15345777]; H4C15 (BIND) [PMID 15345777]; H4C16 (BIND) [PMID 15345777]; H4C2 (BIND) [PMID 15345777]; H4C3 (BIND) [PMID 15345777]; H4C4 (BIND) [PMID 15345777]; H4C5 (BIND) [PMID 15345777].
BRWD1 interacts with H4C6 (BIND) [PMID 15345777]; H4C8 (BIND) [PMID 15345777]; H4C9 (BIND) [PMID 15345777]; HDAC7 (IntAct/BioGRID) [PMID 32296183]; HEATR6 (BIND) [PMID 16009131]; HIP1 (IntAct) [PMID 32814053]; HIVEP2 (IntAct) [PMID 35914814]; HMOX2 (IntAct) [PMID 32814053]; HSPB1 (IntAct) [PMID 32814053]; ITGB1 (IntAct/BioGRID) [PMID 30021884]; KIF1B (IntAct) [PMID 32814053]; LAMP2 (IntAct) [PMID 32814053]; MED1 (BIND) [PMID 15989967]; MED11 (BIND) [PMID 15989967]; MED19 (BIND) [PMID 15989967]; MED21 (BIND) [PMID 15989967]; MED25 (BIND) [PMID 15989967]; MMGT1 (IntAct/BioGRID) [PMID 26496610]; MOB2 (BioGRID) [PMID 37536630]; MOB4 (BioGRID) [PMID 37536630]; MYC (IntAct) [PMID 21150319]; MYO5C (IntAct/BioGRID) [PMID 26496610]; NRF1 (IntAct/BioGRID) [PMID 32296183]; NUTF2 (IntAct/BioGRID) [PMID 32296183]; OPTN (IntAct) [PMID 32814053].
BRWD1 interacts with PADI4 (BIND) [PMID 15345777]; PDIA3 (IntAct/BioGRID) [PMID 30021884]; POLR2A (BIND) [PMID 15899964, 16009131]; PPP5C (IntAct) [PMID 35914814]; RAN (IntAct) [PMID 32814053]; RBL2 (BIND) [PMID 15525513]; RDX (BioGRID) [PMID 26344197]; RIGI (BioGRID) [PMID 32513696]; RNF11 (IntAct) [PMID 32814053]; SMARCA4 (BioGRID/HPRD) [PMID 12889071]; SMARCD1 (IntAct/BioGRID) [PMID 32296183]; SP1 (BIND) [PMID 14980218]; SSRP1 (BioGRID) [PMID 35271311]; STAT3 (IntAct/BioGRID) [PMID 25814554]; SYT4 (IntAct) [PMID 35914814]; TAF1 (BIND/IntAct) [PMID 15899964, 35914814]; TOR1AIP1 (IntAct) [PMID 32814053]; TP53 (BIND) [PMID 14980218]; TRIM55 (IntAct/BioGRID) [PMID 31391242]; TRIM63 (IntAct/BioGRID) [PMID 31391242]; UBQLN1 (IntAct) [PMID 32814053]; UBXN7 (IntAct/BioGRID) [PMID 18775313, 26389662]; WFS1 (IntAct) [PMID 32814053].